CD4+ T cell, Liver, Hepatocellular Cancer
Homo sapiens, CellMarker 2.0

Cell Ontology: CL:0000624
Papers: ncRNAs-mediated high expression of SEMA3F correlates with poor prognosis and tumor immune infiltration of hepatocellular carcinoma. Molecular therapy. Nucleic acids 2021 (PMID 34026328)
Tissue: Liver
Condition: Hepatocellular Cancer

Marker genes (1):
- CD4 (CD4 molecule): experiment (PMID 34026328)
